Transcription factor: egl-27 (Egg-laying defective protein 27;GATA-type domain-containing protein)
Species: Caenorhabditis elegans
Database: TFLink, small- and large-scale evidence

Targets (1225):
aagr-2, aakg-5, abcf-2, abcf-3, abhd-3.2, abtm-1, acin-1, acl-1, acl-6, aco-1, aco-2, acs-13, acs-17, acs-19, acs-2, acs-4, act-1, act-2, act-3, acy-3, adh-1, adr-1, agt-2, ahcy-1, ahsa-1,
ain-1, aipl-1, aka-1, akap-1, akap-17A, akt-2, alg-1, alg-2, alg-5, algn-13, algn-14, algn-5, alh-1, alh-8, alh-9, allo-1, amph-1, ani-1, ant-1.1, apa-2, apb-1, apd-3, aps-1, aps-2, aqp-10,
aqp-2, aqp-9, arf-1, ari-1.4, arp-11, arrd-19, arrd-22, arx-3, asb-2, asd-1, asd-2, asg-2, ash-2, asp-1, atad-3, atf-2, atf-4, atf-6, atf-8, atg-18, atg-3, atgp-1, atp-1, atp-2, atp-3,
atp-5, attf-2, attf-3, atx-2, ave-1, bag-1, bath-36, bath-42, bcat-1, bcc-1, best-21, bet-2, bli-6, bmy-1, bra-1, brc-1, btb-14, btbd-10, btf-1, bud-31, C51G7.1, cab-1, cacn-1, cap-2, cav-2,
cblc-1, cbp-1, ccar-1, ccch-1, ccch-3, ccf-1, cct-1, cct-6, cct-7, cct-8, ccz-1, cdc-48.1, cdc-6, cdk-11.2, cdk-4, cdk-5, cdk-7, cdk-9, cebp-1, cebp-2, cec-1, cec-5, ceclc-5, ced-5, ced-9,
ceh-13, ceh-20, ceh-22, ceh-27, ceh-38, ceh-39, cel-1, cept-2, cest-24, cfim-1, cgh-1, chd-7, chk-1, chmp-7, chst-1, cids-2, cJTB-like, ckc-1, clec-126, clec-150, clec-186, clec-265, clec-42, clec-78, clh-5,
clic-1, clp-4, clpp-1, cls-2, cls-3, clsp-1, clu-1, cmk-1, cnb-1, cnk-1, cnnm-2, cnt-1, coa-3, coel-1, cogc-2, cogc-3, cogc-4, coh-1, col-10, col-101, col-117, col-144, col-145, col-146, col-147,
col-159, col-160, col-166, col-176, col-185, col-2, col-38, col-42, col-63, col-71, col-72, col-8, col-93, col-96, copa-1, copz-1, cox-14, cox-4, cox-5A, cox-5B, cox-6A, cox-6B, cox-6C, cpf-2, cpn-3,
cpr-3, cpr-4, cpsf-1, cpt-2, cpz-1, cpz-2, crh-1, crh-2, cri-2, crt-1, csb-1, ctf-4, cts-1, cup-14, cutl-23, cyb-1, cyc-1, cyc-2.1, cye-1, cyk-3, cyld-1, cyn-1, cyn-10, cyn-3, cyn-4,
cyn-7, cyp-13A2, cyp-33C8, cysl-3, czw-1, dad-1, daf-16, daf-19, dagl-2, dbt-1, dcn-1, dcp-66, ddo-2, ddp-1, ddx-15, dgat-2, dhhc-1, dhhc-10, dhhc-7, dhhc-9, dhs-11, dhs-2, dhs-20, dhs-25, din-1,
dlc-1, dld-1, dli-1, dlk-1, dnc-1, dnj-10, dnj-11, dnj-12, dnj-13, dnj-14, dnj-19, dnj-20, dnj-22, dnj-28, dnj-9, dnsn-1, dod-19, dod-21, dot-1.1, dpf-3, dpm-3, dpy-10, dpy-20, dpy-22, dpy-23,
dpy-6, dpyd-1, drap-1, drr-2, dscc-1, dyn-1, ears-2, eat-16, eat-6, ech-2, ech-5, edc-4, eef-1A.1, eef-1B.1, eef-1G, eef-2, eel-1, efl-1, egg-5, egl-21, egl-27, egl-30, egl-4, ego-2, eif-2Bgamma,
eif-3.B, eif-3.C, eif-3.E, eif-3.I, ekl-4, ekl-5, ekl-6, elb-1, elo-1, elt-1, elt-2, emb-1, emb-5, emc-6, emr-1, enol-1, enpl-1, ent-2, enu-3.1, eor-2, epc-1, epg-6, epg-7, epg-8, epg-9,
epn-1, erfa-3, erh-1, etr-1, ets-4, evl-14, exos-4.1, exos-9, fah-1, fahd-1, farl-11, fat-3, fat-4, fat-6, fau-1, fbxa-134, fbxa-167, fbxa-3, fbxa-72, fbxa-90, fbxb-58, fbxb-85, fbxb-96, fbxc-19, fbxc-29,
fce-2, fib-1, fipp-1, fipr-17, fkb-2, fkb-6, FKBP-2, fkh-7, frg-1, ftt-2, fubl-2, fum-1, fust-1, gakh-1, gap-1, gar-2, gcy-33, gex-3, gfi-3, git-1, glb-6, glit-1, gln-3, glo-4, glr-1,
glr-6, gly-5, gly-9, gmeb-1, gmps-1, gob-1, gpa-1, gpa-7, gpap-1, gpx-5, grd-3, grk-1, grld-1, gsa-1, gst-13, gst-20, gst-22, gst-27, gst-42, gst-43, gst-5, gsy-1, gtsf-1, hach-1, haf-3,
har-1, hat-1, hcp-6, hel-1, hex-3, hgo-1, hif-1, hil-3, hil-7, hint-3, hir-1, his-1, his-2, his-24, his-3, his-35, his-41, his-48, hlh-11, hlh-30, hmbx-1, hmg-1.1, hmg-1.2, hmg-11, hmg-6,
hmgs-1, hmit-1.1, hpo-15, hpo-29, hpo-9, hpr-17, hpr-9, hrg-1, hrpa-1, hrpf-2, hrpk-1, hrpr-1, hrpu-1, hrpu-2, hsp-1, hsp-110, hsp-3, hsp-60, hsp-90, hsr-9, hst-2, hst-6, htz-1, hut-1, hxk-2,
hxk-3, hyl-2, hyls-1, icd-1, icd-2, ida-1, idh-2, idha-1, idhb-1, idhg-1, ifbp-1, ifd-1, ife-2, ife-4, ifet-1, iff-2, ift-43, ify-1, ikke-1, ile-1, ile-2, ima-2, imb-1, imb-2, imb-3,
immt-1, imp-2, ins-39, ints-1, ints-2, ints-4, inx-12, inx-13, ipla-2, ipla-6, ipla-7, ivns-1, jhdm-1, jkk-1, jmjd-1.2, jmjd-4, jtr-1, jun-1, kap, kap-1, kbp-4, kel-3, kgb-1, kin-1, kin-20,
kin-29, klc-1, klp-18, klp-7, knl-2, knl-3, kvs-3, kynu-1, larp-1, larp-5, lbp-9, ldp-1, lec-1, lec-4, lec-6, lem-2, lem-4, let-526, let-607, let-630, let-70, lev-9, lgc-25, lgg-1, lgg-2,
lgl-1, lido-1, lido-7, lig-4, lim-8, lin-13, lin-14, lin-15B, lin-23, lin-28, lin-35, lin-36, lin-39, lin-40, lin-46, lin-49, lin-53, lin-54, lin-59, lin-66, lin-7, lin-9, lis-1, lit-1, lmd-1,
lmn-1, lmp-1, lmtr-3, lntl-1, lpd-2, lpd-6, lpd-7, lpd-9, lpr-4, lron-10, lsm-1, lsm-7, lst-5, lst-6, lsy-2, ltah-1.2, ltd-1, lys-8, maa-1, mab-20, maco-1, madf-11, madf-6, madf-9, mak-2,
malt-1, mans-1, mans-3, maph-1.1, math-33, mbk-1, mboa-7, mca-2, mccc-1, mcd-1, mcm-4, mcrs-1, mcu-1, mdf-2, mdh-2, mdl-1, mdt-1.2, mdt-19, mdt-22, mdt-26, mdt-6, mdt-8, mek-5, mekk-3, mel-26,
memb-1, mes-2, met-1, metl-1, mev-1, mex-1, mib-1, mics-1, micu-1, mif-3, mif-4, mig-38, mig-5, misc-1, miz-1, mlcd-1, mlk-1, mma-1, mnk-1, mob-2, mob-3, mog-4, mom-1, mpdu-1, mppb-1,
mrck-1, mrg-1, mrp-2, mrp-5, mrpl-1, mrpl-12, mrpl-17, mrpl-23, mrpl-28, mrpl-40, mrpl-45, mrpl-49, mrpl-55, mrps-16, mrps-17, mrps-21, mrps-24, mrps-28, mrps-31, mrps-35, mrps-7, mrt-2, mtcu-2, mtx-1, mut-15,
mxl-3, myrf-1, myrf-2, nac-3, nap-1, nape-1, nasp-2, natc-1, nath-10, nbet-1, ncr-1, ndc-80, ndk-1, nduf-2.2, nduf-9, ndx-6, nep-26, nfm-1, nfx-1, nfya-1, nhl-2, nhl-3, nhr-1, nhr-104, nhr-105,
nhr-112, nhr-119, nhr-13, nhr-135, nhr-141, nhr-142, nhr-178, nhr-19, nhr-203, nhr-228, nhr-237, nhr-25, nhr-255, nhr-256, nhr-291, nhr-3, nhr-31, nhr-32, nhr-34, nhr-35, nhr-40, nhr-43, nhr-47, nhr-48, nhr-49,
nhr-50, nhr-57, nhr-58, nhr-68, nhr-8, nhr-80, nhr-97, nhx-5, nifk-1, nipi-3, nkb-3, nlp-31, nlp-34, nmad-1, nmat-2, nob-1, nog-1, nol-10, nol-58, nola-3, npp-10, npp-12, npp-13, npp-14, npp-3,
npp-6, npp-7, npp-8, npr-23, nprt-1, nra-2, nra-3, nrde-2, nrde-4, nsf-1, nspc-17, nspe-8, ntl-11, ntl-2.1, nucb-1, num-1, nuo-1, nuo-2, nurf-1, oac-46, oatr-1, ogt-1, orc-1, orc-5, osm-11,
ost-1, ostf-4, otub-2, pab-2, pabp-2, pafo-1, pak-2, pan-1, par-2, par-5, pas-4, pash-1, pbrm-1, pbs-1, pbs-3, pcf-11, pck-1, pcmd-1, pcn-1, pcp-1, pcrg-1, pde-12, pde-2, pde-4, pde-6,
pdhk-2, pdi-2, pdi-3, pdi-6, peb-1, perm-3, pfd-1, pfd-3, pfd-5, pfd-6, pgph-2, pgph-3, phb-2, phip-1, phm-2, pho-11, pig-1, pigm-1, piit-1, piki-1, pin-2, pinn-1, pix-1, pkc-1, pkg-2,
pld-1, plp-2, plrg-1, pms-2, pmt-2, pola-1, polh-1, ppfr-1, ppgn-1, pph-4.1, ppk-3, ppm-1.A, ppm-1.G, ppm-1.H, ppm-2, pqn-20, pqn-21, pqn-27, pqn-39, pqn-41, pqn-42, pqn-51, pqn-59, pqn-70, pqn-71,
pqn-87, praf-3, prcc-1, pri-2, prk-1, prk-2, pro-1, prp-19, prp-8, ptrn-1, puf-9, pus-1, rab-1, rab-11.1, rab-14, rab-18, rab-3, rab-5, rab-7, rad-51, rae-1, ran-5, rbc-2, rbd-1, rbg-1,
rbg-3, rbm-25, rbm-39, rbm-7, rbr-2, rde-10, rde-2, rde-4, rde-8, reps-1, rfc-4, rfl-1, rfp-1, rft-2, rga-8, rgef-1, rgs-6, rheb-1, rhy-1, rib-2, ric-3, rme-4, rnf-1, rnf-121, rnh-1.0,
rnp-2, rnp-6, rocf-1, rom-4, rpa-2, rpb-11, rpb-3, rpl-10a, rpl-11.2, rpl-12, rpl-13, rpl-14, rpl-15, rpl-18A, rpl-22, rpl-23, rpl-23A.2, rpl-24, rpl-28, rpl-29, rpl-3, rpl-31, rpl-32, rpl-34, rpl-35,
rpl-35A, rpl-36, rpl-36A, rpl-37A, rpl-38, rpl-39, rpl-4, rpl-41.2, rpl-5, rpl-6, rpl-7, rpl-7A, rpl-9, rpn-11, rpn-2, rpn-3, rpn-5, rpn-9, rps-10, rps-12, rps-13, rps-14, rps-15, rps-15A, rps-19,
rps-20, rps-21, rps-23, rps-24, rps-26, rps-27A, rps-28, rps-3, rps-3A, rps-4, rps-6, rps-9, rpsa-1, rpt-2, rsd-3, rsl-24D1, rsp-1, rsp-2, rsp-3, rsp-6, rsp-7, rsr-1, rsu-1, ruvb-1, ruvb-2,
saeg-1, sar-1, sars-2, sas-4, sas-5, sax-1, sbt-1, scc-1, scc-2, scl-2, sco-1, scpl-3, scyl-1, sdc-2, sdha-1, sec-15, sec-16A.2, sec-24.1, sec-3, sec-61.B, sec-61.G, seip-1, sel-10, selt-1.1, sem-5,
serp-1.1, sesn-1, set-16, set-21, set-26, set-4, sftb-1, sfxn-1.5, sgt-1, shc-1, shk-1, simr-1, sip-1, sir-2.2, ska-1, ska-3, skn-1, slc-25A42, slc-36.4, sld-2, slrp-1, sly-1, sma-2, sma-9, smc-3,
smg-8, smgl-2, smr-1, sms-2, smu-1, snap-1, snb-1, snpc-3.4, snr-1, snr-4, snr-6, snrp-40.1, snx-13, somi-1, sop-2, sor-3, spas-1, spat-2, spc-1, spcs-2, spd-5, spe-39, spe-46, spe-48, spk-1,
spn-4, spp-8, spr-1, sqd-1, sqv-3, srbc-3, sre-23, srh-16, srh-17, srh-2, srh-269, srh-76, srh-89, sri-5, srm-3, srp-7, SRP54, srpa-68, srr-10, srx-21, srz-62, ssup-72, sti-1, str-176, sucl-1,
suco-1, sup-1, sup-17, supr-1, swp-1, sws-1, swsn-1, swsn-3, swsn-6, syd-2, syf-2, sym-3, sym-4, sys-1, syx-5, szy-20, taf-11.3, taf-12, taf-4, tag-280, tag-281, tag-294, tag-322, tag-325, tag-340,
tag-52, tag-65, tasp-1, tatn-1, tba-1, tba-2, tbb-1, tbc-14, tbc-18, tdo-2, tent-5, tftc-1, thoc-5, thoc-7, tim-1, timm-17B.1, timm-23, tin-9.1, tin-9.2, tlp-1, tmed-10, tmem-107, tofu-1, tomm-20, top-2,
tos-1, tpa-1, tps-1, trap-2, trap-3, trap-4, tre-1, trm-1, trm-2A, trpp-9, try-5, tsn-1, tsp-21, ttb-1, ttc-37, ttc-7, ttll-5, ttr-2, ttr-27, ttr-3, ttr-45, tub-2, twf-2, twk-29, twk-33,
twk-5, txbp-3, txdc-12.1, txdc-9, txt-14, ubc-25, ubc-3, ubc-6, ubc-7, ubq-1, ubq-2, ubql-1, ubxn-2, ubxn-3, ucr-1, ucr-2.1, ucr-2.2, ufd-2, ufd-3, uggt-1, ugt-20, ugt-49, ugt-50, ugtp-1, unc-108,
unc-112, unc-115, unc-14, unc-16, unc-23, unc-33, unc-36, unc-37, unc-40, unc-50, unc-52, unc-69, unc-76, unc-80, unc-85, unc-94, urm-1, usp-3, usp-39, vab-10, vars-1, vbh-1, vdac-1, vgln-1, vha-1,
vha-12, vha-13, vha-15, vha-8, vha-9, vhp-1, vig-1, vpr-1, vps-25, vps-32.1, vps-33.2, vps-36, vps-37, vps-4, vps-51, vps-60, W01C8.5, wapl-1, wdr-23, wdr-46, wee-1.3, wht-3, wip-1, wrb-1, wrm-1,
wrt-3, wts-1, wve-1, wwp-1, xbp-1, xnd-1, Y74C10AM.1, zfp-1, zfp-3, zig-1, zip-1, zip-2, zip-4, zip-9, zipt-11, zipt-9, znf-207, zoo-1, ztf-13, ztf-3, ztf-7, ztf-9, zwl-1, zyg-11, zyg-8
